Organism: Homo sapiens
Source: Enrichr library Rare Diseases AutoRIF ARCHS4 Predictions
Set type: genes associated with a disease
Resource: https://amp.pharm.mssm.edu/geneshot/

Genes (200):
ABCC1, ABCD1, ACIN1, AKT1, ANAPC2, ANKRD52, ANXA11, AP1B1, AP5B1, APH1A, ARAP1, ARHGEF11, ARHGEF2, ATG2A, ATP13A1, ATXN2L, ATXN7L3, BAG6, BCL9L, BLTP2, CAPN1, CAPN15, CAPNS1, CCAR2, CENPB,
CERS2, CLASRP, CLCN7, CLPTM1, CLUH, CNOT3, CPSF1, CSK, CSNK1G2, CTDSP1, CTSD, DCAF15, DENND4B, DGKZ, DHX34, DHX37, DIAPH1, DNM2, EHBP1L1, EIF4G1, ELF4, EML3, EPHX1, ERF, FAM120A,
FBRS, FBRSL1, FBXL19, FLII, FOSL2, FURIN, GAA, GAK, GANAB, GATAD2A, GCN1, GNAI2, GNB2, GRINA, GRK2, GRK6, GRN, HCFC1, HDAC7, HIRA, HNRNPL, HNRNPUL1, HTT, IGF2R, INF2,
INPPL1, INTS1, IRAK1, ISY1-RAB43, KDM2A, KDM5C, KHSRP, KLF13, KLF16, KMT2B, LAMP1, LASP1, LENG8, LONP1, LRP10, MAN2B1, MAP3K11, MAP3K3, MAPKAPK2, MAZ, MED15, MED25, MGAT1, MGAT4B, MINK1,
MOGS, MYH9, MYO9B, NACC1, NBEAL2, NCOR2, NDOR1, NELFB, NEURL4, NOP9, NUCB1, OGFR, PACS1, PACSIN2, PBX2, PCNX3, PHRF1, PIEZO1, PKD1P1, PKN1, PLEKHM2, PLXNB2, PLXND1, PNPLA6, POM121,
PPP1R12C, PPP1R9B, PPP6R1, PRKCSH, PRPF19, PRR12, PRRC2A, PTBP1, PTPN23, RAB35, RAB5C, RAPGEF1, REXO1, RP11-958N24.1, RPS6KA4, RPTOR, RUSF1, RXRA, SART1, SBF1, SBNO2, SCAF1, SCRIB, SDF4, SEC16A,
SEPTIN9, SF1, SF3A2, SH3BP1, SLC38A10, SLC4A2, SMARCD2, SMG5, SNRNP70, SRCAP, SRRM2, STAT6, STRN4, SUN2, SUPT6H, SYMPK, SZRD1, TAOK2, TBC1D2B, TBC1D9B, TCIRG1, TFE3, TGFB1, TKT, TLN1,
TMEM127, TMEM259, TNRC18, TRAF7, TRAPPC10, TRIM25, TRIM28, TYK2, U2AF2, UBTF, UPF1, USF2, USP19, VASP, WDR81, WDTC1, XAB2, ZC3H7B, ZDHHC5, ZNF316, ZNF592, ZNF598, ZNF865, ZSWIM8, ZYX

Gene set: Kingella infections
